Organism: Homo sapiens
Source: Enrichr library HuBMAP ASCTplusB augmented 2022
Set type: marker genes of a cell type
Resource: https://hubmapconsortium.github.io/ccf-asct-reporter/

Genes (108):
A2M, ABCA8, ACKR1, AK4, APLNR, APOE, AQP1, BCAM, C1QC, C1S, C3, C7, CAVIN1, CCDC3, CCL2, CD14, CD209, CDH3, CDH5, CDS1, CGNL1, CHST3, CLEC3B, CLU, CMKLR1,
COL15A1, COL27A1, COL4A1, CXCL12, CYP26B1, CYP27A1, DCN, DLC1, DLL4, DMKN, DSC2, DSC3, ECSCR, EPB41L3, EPS8, FMOD, FN1, FREM1, GASK1B, GPNMB, HMCN2, HNMT, HSPB8, IFI27, IRF6,
KIAA1217, KRT17, KRT19, KRT5, KRT8, L3MBTL4, LAMA3, LAMA4, LAMB1, LIMCH1, LUM, MAL2, MPDZ, MXRA5, NPDC1, NPNT, NPY1R, NTN4, OLFML2A, OSMR, PAPLN, PARD6G, PKP1, PLD1, PLVAP,
PMP22, PTGIS, PTN, RAMP2, RCAN2, RHPN2, RNASE1, ROBO4, S100A14, SASH1, SDC2, SEMA3G, SLC46A1, SLPI, SNCG, SOD3, SPARCL1, SPOCK1, STOM, SULF1, SYNPO2, TENM2, TFF3, TGM2, TM4SF1,
TMEM176B, TMTC1, TNC, TP53AIP1, TRIM29, TSPAN15, UACA, VWF

Gene list: Blood Vessel Endothelial cell - Thoracic Thymus
